differentiating
Homo sapiens, Harmonizome dataset GeneRIF Biological Term Annotations

Set type: biological term
Association: gene-biological term associations from literature-supported statements describing functions of genes
Measurement: association by literature curation

Genes (245):
FRG2, MCAM, LEPR, AGO3, DDX4, TXNIP, MYC, CMPK2, CGB5, PDPN, CD34, NFIX, AGR2, DICER1, NFKB1, IGF1, CCND1, MIR210, BCAP31, TUBB3, TIMP1, PTH, TLR7, TCERG1, MMP2,
SLC16A4, CD44, B2M, ANXA9, HP, RMDN3, PRUNE2, ASCL1, ACAT1, MMP7, ETS1, SFN, F2, MUC1, KLF9, RUNX1, HSPD1, ELAVL4, RELN, HSPA8, CSF1, D2HGDH, PDGFA, KIT, EGF,
CHI3L1, TPM1, AGO4, INHA, IL15, DNMT3A, PSIP1, TLR8, CALML3, NRG1, IRF8, JAK2, ADIPOQ, TP63, CNR1, CXCL10, S100B, PTMA, XIAP, IFNA1, PSMD10, IL4R, MMP8, CALB2, CDX2,
NQO1, PRDM2, HOXB4, PPL, PRNP, MAPK14, MIR135B, TNF, MIR143, ENO2, OBSCN, TGFA, TRPA1, HCRT, APP, TNFRSF1A, CYSLTR1, MAOA, NFE2L2, POMP, IL13, HSPA1A, PSMB11, RHAG, MUC4,
HNF1B, IL4, CCR3, TNFSF11, MECOM, PTPN13, ATG4D, LTF, TP53, CALCA, EPAS1, GH1, RBL1, CDKN2A, CXCL8, FCER2, SLC16A1, MIR146A, VEGFA, NCAM1, GJA1, TLR9, AMACR, CKM, ALB,
MCM2, SPP1, TNNI3, F13A1, TGFB1, TRPM8, PLCB2, PPARG, MIR222, MC4R, MSI1, GUCY2C, STAT3, RGCC, IFNB1, OLIG2, ADA, LIN28A, HSP90AA1, SLC2A1, MME, SNCA, MIR150, COL2A1, DSG1,
NPPB, FURIN, ATG4B, SUFU, ADORA2A, KITLG, TNFRSF11B, VAV1, SERPINB7, GUCY1A1, HMOX1, HLA-G, FOXO1, NKX2-1, RBL2, CTNNB1, MIR203A, PTPN6, SDC1, CEBPB, FLT1, MKI67, HNF4A, SMAD1, SOX2,
SLC6A3, NANOG, CXCR4, CDK4, CDKN1B, MIR197, RHOD, PHLDA1, ESR1, HSPA5, PURA, HBP1, FABP7, IL5, HBG1, MIR145, IGF2BP3, MIR21, EVPL, LCE3D, CRP, AR, PDGFB, DNMT3B, HLA-DQB1,
GPC3, GATA3, HOXA10, MMP9, SMN1, MIR328, WRN, VDR, TNFSF10, ICAM4, TARDBP, TBX3, NAPSA, EGFR, FCGR1A, FGFR2, CDK6, LOX, INHBB, KRT5, KRAS, FAP, SHH, ELP1, ATG4A,
POU5F1, KDM6B, TGFB3, ADAM33, APOA1, ABCB6, PRKCD, MYD88, PDX1, RUNX2, CLDN4, MAPK1, FGF10, ERBB2, SGK1, ACE, KRT7, KRT19, PAX6, ELANE
